Organism: Homo sapiens
Source: ChEA3 tissue library, prostate
Content: genes co-expressed with the factor in samples of this tissue

Co-expressed genes (300):
DNAI4, MDS2, FPGT-TNNI3K, CTRC, MAS1, FAM110D, IL23R, STPG1, BCL2L15, FBXO48, SLC24A2, RP11-570L14.1, CSMD2, RAB42, ST8SIA5, CFAP74, TSLIG1, FAM167B, TNNI3K, DIRAS3, CIROZ, AMY2B, IAPP, GPR3, OPRD1,
UBL4B, DRAXIN, CALML6, AK5, MKNK1, HES5, KIF17, AKR7L, FAAHP1, ANO7L1, RP5-1052I5.2, SYT6, GIPC2, TEKT2, AKR7A3, TAFA3, RSPO1, C1QTNF12, LURAP1, FTH1P1, ST6GALNAC3, HCRTR1, CFAP57, SPAG17, CFAP276,
KCNA2, PRDM16, SLC25A34, CCDC170, FAM169BP, RHCE, TEX38, NCMAP, PLPPR4, GPX7, GPR61, RP11-231P20.2, GRIK3, TAL1, SPATA6, EXTL1, COL24A1, P3H1, MCOLN2, TBX15, PLA2G5, RPS15AP10, TMIGD3, AK9, RP11-490K7.4,
SLC5A9, DISP3, SLC30A2, CASS4, PLA2G2D, CYP4Z1, DYNLT4, RP11-58A11.2, RHBG, BEST4, CORT, PERM1, SMIM1, MTMR9LP, TNFRSF4, SLC16A4, CCDC17, RP4-635E18.9, MOB3C, DHDDS, AGMAT, CACHD1, FAM43B, GFI1, TFAP2E,
AP003068.18, RBP7, BEND5, SPATA1, SNIP1, GJA4, WNT4, ADORA3, KCNA3, SLC1A7, ZNF683, GLIS1, GABRD, RNF216P1, PODNL1, ARMH1, ZFP69, CCDC163, FCN3, BMP8A, INPP5B, SYDE2, KANK4, S1PR1, KCNG4,
SEPTIN14, LDLRAD2, SHISAL2A, TCEANC2, TNFRSF9, FGGY, MORN1, AC090154.1, CLCNKA, ELOCP19, MMP23B, TIE1, OXCT2, UBXN10, NPPA, ERICH3, CCL16, PHTF1, SYPL2, DCDC2B, SGIP1, RP11-486B10.4, DMBX1, CASP9, S100PBP,
PPM1J, RP11-465B22.3, CZIB, RHD, SLC45A1, CHD5, ZNF684, AC008759.1, SLC2A7, C1orf159, CA6, RP11-767N6.2, BMP8B, RP5-1056L3.3, ANKRD13C-DT, CFAP107, AZIN2, FNDC5, MASP2, OLFML3, CFAP144, CPLANE2, TMEM240, DMAP1, HPCA,
DDX11L9, CFL1P6, ZMYM6, AUNIP, EVA1B, MOGAT3, ZYG11A, TLCD4-RWDD3, ZMYND12, ZNF362, PTPN22, CASP10, CSF2RA, CFAP299, UBE2FP3, WWOX, CD101, FAM76A, GBP1, C1QA, PALMD, GOLGA2P11, DIO1, ST3GAL3, C1QC,
CD164L2, TRAPPC3L, TEX46, DFFB, TM2D1, MMEL1, TMEM61, TSSK3, EPHA8, USP48, TNFRSF14, RHBDL2, FHAD1, HTR1D, RAVER2, FBXO44, GJA9, SCNN1D, RP4-740C4.5, FOXO6, MCOLN3, EFCAB7, SMIM12, SVBP, ZSWIM5,
SLC66A1, ZNF691, ZBTB40, KB-1980E6.2, TNFRSF18, ANKRD65, PPIEL, IL12RB2, BDKRB1, ABCA4, TMEM236, FAM86B3P, PLAC8, LEPR, ZBTB48, NECAP2, SLC6A17, IQCC, ADGRL4, CIMAP3, HEYL, TTLL10, CCDC24, PNLIPRP1, CYTH4,
FAM229A, NOL9, CCDC28B, HMGCL, SLFNL1, HSPE1P8, CENPS-CORT, RSRP1, F2RL3, LCK, PAFAH2, PYHIN1, C1orf50, CHCHD2P6, TAS1R3, SPOCD1, BHMT2, ATXN7L2, GALR1, ANKUB1, TNFRSF8, KAZN, MUTYH, HAO2, GMEB1,
RNPC3, ALG14, RP11-345P4.6, IL22RA1, RPH3A, IFNLR1, C1orf174, AP4B1, C2orf92, GBP5, CTD-2521M24.4, LEPROT, FHL3, CCDC30, CROCCP3, NMNAT1, AMPD1, TMEM234, RP11-169L17.3, RP11-44F14.1, C1orf162, MYCBPAP, ZBTB8B, RP5-864K19.6, TTC34

Transcription factor: ZNF385D (zinc finger protein 385D)
